LINC02510
Homo sapiens, Enrichr library lncHUB lncRNA Co-Expression

Set type: genes whose expression correlates most with the named gene across public RNA-seq samples
Resource: https://amp.pharm.mssm.edu/lnchub/

Genes (100):
GPR21, IL17B, SHOX2, RAB23, KCNMB1, PPP1R12A, C8orf88, LRP1B, MAP3K20, ITGA7, MFAP4, RPE65, TPM2, IRAG1, COL14A1, FERMT2, OR13G1, OR14A2, SPECC1, HTR1B, MYLK, ACTN1, CNN1, SLMAP, HMCN2,
FBXO32, WDR1, PDE4D, C3orf70, SPEG, MYL9, SUSD5, POPDC2, JPH2, POTEI, ITGA8, SYNC, PLXNA4, SMTN, TPM1, TTLL7, NEURL1B, FBXL22, PPP1R12B, NIBAN1, REEP1, NDE1, NTF3, EOGT, ALDH1B1,
BAG2, EDIL3, TAGLN, FAM135B, RASL12, ANKRD30A, TSPAN2, TPM4, LSM11, FLNA, PLN, CASQ2, LMO1, MSRB3, ILK, MYOCD, PDLIM3, RAB9B, MYH11, ULK2, LMOD1, NID1, CCDC81, GID4, CFL2,
TGFB1I1, PCDH18, SH3BGR, MAPK7, PRUNE2, LPP, RASSF3, ITGB1BP2, LRRC7, ALKBH5, EMILIN1, GIPC3, CSRP1, NUBPL, CDKN2C, KANK2, ASB2, SMIM10, TOP3A, VCL, OR14K1, COL4A2, PALLD, AASDH, ZNF367
